Organism: Caenorhabditis elegans
Source: WormBase anatomy annotations

Genes expressed here (17):
- ceh-13 (Homeobox protein ceh-13): WBPaper00032330
- lin-39 (Homeobox protein lin-39): WBPaper00032330; WBPaper00037946
- grl-7 (Ground-like domain-containing protein): WBPaper00058700; WBPaper00061320
- lin-12 (lin-12/Notch intracellular domain): WBPaper00041920
- ptr-18 (Patched-related protein 18): WBPaper00061320
- B0454.5 (uncharacterized protein): WBPaper00046887
- cdh-4 (Cadherin-4): WBPaper00057287
- ttr-3 (Transthyretin-like protein 3): WBPaper00046887 | enriched, WBPaper00061340
- cgef-1 (DH domain-containing protein): WBPaper00066080
- cdh-3 (Cadherin-3): WBPaper00057287
- Y43C5A.3 (FIP (Fungus-Induced Protein) Related): WBPaper00046887
- fzr-1 (Fizzy-related protein homolog): WBPaper00046296
- pry-1 (Axin-like protein pry-1): WBPaper00044857
- ztf-6 (Zinc finger protein ztf-6): WBPaper00053268
- lmn-1 (Lamin-1): WBPaper00050286
- glp-1 (glp-1/Notch intracellular domain): WBPaper00041920
- grl-5 (Ground-like domain-containing protein): WBPaper00058700; WBPaper00061320

Genes expressed here: enriched, WBPaper00061340 (299):
ptr-1 erp-44.2 nipi-4 Y57G11C.31 mec-8 Y22D7AL.9 cpt-5 pmp-2 Y38H8A.1 pod-2 inx-13 ugt-58 lpr-5 C01H6.8 nab-1 ztf-30 ptr-4 D1005.2 pmpl-1 nhr-34 idh-1 rml-5 cyn-6 rga-2 let-653
hch-1 moc-2 gst-20 chw-1 F36H5.10 F53F1.2 cyp-13B2 qdpr-1 let-805 F10G8.8 spin-1 swip-10 H40L08.2 K08E5.5 ham-2 gly-6 ptr-25 cpg-24 ttr-2 prx-13 C32D5.12 K10D3.6 blmp-1 pcbd-1 mca-2
B0205.4 acn-1 F40A3.2 dpy-2 col-76 txdc-12.1 dpy-7 B0410.3 F44E2.4 C06C3.4 prx-5 srlf-1 C55A6.6 srm-1 dbd-2 Y58A7A.2 nlp-33 fln-2 clc-5 Y47G6A.21 mua-3 dsl-6 R03A10.5 dsl-3 cpg-8
Y106G6D.8 magu-4 fbn-1 F46F11.7 acbp-3 F55C9.3 B0244.6 T09F5.20 inx-12 DC2.5 dpy-10 T13C5.3 wrt-10 B0365.9 H41C03.1 mfsc-1 hacl-1 F46G11.6 nhx-1 Y54E5A.8 haao-1 nlp-31 cyp-13A10 F58H10.1 emb-8
lam-3 Y62E10A.19 pdi-2 let-4 F17C8.9 ugt-60 F57B1.5 F32D8.3 dpy-3 F37C4.4 cpg-20 mlt-8 R148.5 C24B5.4 clec-78 alh-10 col-43 tag-273 Y15E3A.4 hum-6 B0393.5 T28C6.8 Y110A2AL.4 ctg-1 lpr-4
K01A2.5 gtnt-51 F45D3.4 lpr-1 inx-5 C06C3.10 hxk-1 prx-2 dhs-21 nhr-94 mlc-7 ras-2 mlt-11 ret-1 lpr-7 egg-6 grsp-3 dlg-1 gmap-1 Y41D4B.6 C24H10.3 ttr-59 W04H10.6 tep-1 mup-4
gtnt-2 C37E2.2 cuti-1 ZK669.2 qua-1 glam-1 gpdh-1 col-46 ifa-3 fkb-7 C44C1.1 noah-2 C17G1.5 K02E10.4 nsy-4 F31D4.5 faxc-1 C09F9.2 strm-1 acsd-1 cbl-1 K01A2.4 mlt-2 rml-3 pmt-2
ZK285.2 M03F4.6 F46E10.2 T19C4.1 acdh-12 ugt-61 dao-3 W09D6.5 spp-13 elt-3 nhr-97 sma-1 F15B9.8 K08B12.1 nhr-22 nsph-1.2 pax-3 nhr-23 T14B4.5 F48F7.3 Y102A11A.5 R11F4.2 Y45F10B.59 cyp-13B1 C26F1.1
nhr-221 C49F5.13 prx-6 C35E7.10 sqt-3 C18D11.1 T25B9.1 dpy-17 maoc-1 ddx-19 C44E12.1 unc-52 pat-12 lfe-2 C01B10.11 col-121 gst-42 cysl-2 ZC449.2 T05E12.8 dhs-27 noah-1 atf-8 best-14 C48E7.1
F11E6.9 K09G1.1 Y54E10A.17 prx-12 Y47D9A.1 aagr-4 ifb-1 ZK1240.3 C52G5.2 C26B9.3 nhr-14 bus-18 dpy-14 C47E12.13 R06A10.1 F41D9.2 sym-1 ceeh-1 cpn-2 C29E4.15 nhr-152 erm-1 Y43F8B.9 H42K12.3 R05D3.9
sams-1 acox-1.1 F36G3.1 C31C9.7 hum-4 mltn-9 F59C6.16 T01D1.8 lrp-1 F31C3.6 T19B10.5 T09F5.1 F55D12.2 fasn-1 dpy-11 hsp-25 M03A1.8 asns-2 F56B3.2 jac-1 C05C8.7 prx-3 ins-34 pah-1 ptr-10
vab-19 hhat-1 E04F6.6 Y38H6C.16 nhr-178 cpt-4 Y45F10A.7 F53B3.5 pgm-2 txdc-12.2 cutl-2 nhr-147 W09D10.5 lin-26 F41E6.8 lact-5 dhs-4 F55C9.5 F01G10.9 Y23H5B.8 ven-1 fkb-3 str-31 F57B9.1

Further genes annotated to more specific terms (72):
ref-2, nhr-171, cdc-5L, nhr-25, moe-3, flp-21, elt-1, ten-1, swsn-7, hbl-1, daf-3, unc-40, mab-5, nhr-2, vab-15, cnd-1, sup-37, zip-8, gadr-1, bar-1, ceh-16, R144.3, lin-14, wrt-8, mig-15,
myrf-2, vab-1, spat-1, mel-11, mir-57, elt-6, egl-18, plx-1, lin-17, hcp-3, xnd-1, mig-5, baz-2, cwn-1, apr-1, nos-2, ceh-20, unc-6, pos-1, unc-130, ama-1, cye-1, ceh-41, daf-12, mcm-4,
nhr-49, plx-2, unc-83, C25D7.10, rbm-26, eor-2, nhr-40, hlh-3, ets-4, flp-5, eor-1, dpy-19, ceh-43, let-70, psa-3, unc-73, cul-2, die-1, let-502, dre-1, pal-1, egl-20

Structure: ventral cord blast cell
Blast cell lying ventrolaterally in the late embryo and L1 larval stage which divides during the late L1 larva in stereotypical reiterated fashion to give rise to many motor neurons which begin function in the ventral cord and preanal ganglion of the early L2 larva, as well as hypodermal cells (which fuse into hyp7) and a series of programmed cell deaths. In addition, the Pn.p daughters of P3 through P8 lineages persist without fusing into the hyp7 syncytium until mid L3 stage when they can be induced to divide further to produce vulval epithelial cells (vulA - vulF) or more hyp7 cells. P0 is also known as W.
Identifier: WBbt:0008115
Parent terms: is a blast cell
Child terms with annotated genes: P12 (49); P11 (60); P9/10R (9); P9/10L (30); P7/8R (1); P7/8L (2); P5/6R (1); P5/6L (2); P3/4R (1); P3/4L (2); P1/2L (1); P1 (35); P2 (36); P3 (33); P4 (37); P5 (35); P6 (36); P7 (36); P8 (36); P9 (37); P10 (41); P11/12L (1); P11/12R (1)
